hsa-miR-3187-3p
Homo sapiens, Harmonizome dataset TargetScan Predicted Conserved microRNA Targets

Link: http://www.targetscan.org/cgi-bin/targetscan/vert_70/targetscan.cgi?mirg=hsa-miR-3187-3p
Set type: microRNA
Association: target gene-microRNA associations predicted using conserved miRNA seed sequences
Measurement: association by computational motif search

Genes (218):
DNAJC14, MAN2A1, U2AF2, RAPGEF5, PGM2, PLXNC1, DDB2, DENR, TADA2B, MARCKSL1, PCDH10, LRP6, NAA25, CPD, MEX3C, IGF1R, MAP4K3, SDC3, DNAJB3P, MSANTD4, SUMF1, ZFTA, CSDE1, ASAP3, SELENOH,
MBNL1, ERBB4, CNOT6L, ITPRIP, SAR1B, CAMK1D, SMAD1, TRAFD1, PLA2G4E, PAK1, TRHDE, PGRMC2, MAP6D1, PTPN1, ZFAND5, PLK2, HSF2, NKX2-2, ALG10B, RIMKLB, PPP6R3, UBXN10, UQCRB, SRSF6, RBM12,
LSAMP, HELZ, MAPK6, PRP4K, ADGRD1, RAP2C, CTDSPL2, ESYT2, ZSCAN29, NUP50, CNOT6, P4HB, RANBP10, SEMA3G, GNAT1, PATJ, GPR137C, ANKIB1, DCLK1, ARHGAP29, DOCK7, RNF169, RPS6KA3, NUDCD1, STXBP5L,
EIF4EBP2, SPACA4, RHBDF1, SSH2, CYSTM1, LAMC1, SETD7, JAM3, C22orf23, UBE2D3, UNC5D, PSTPIP2, ZFYVE1, ZNF747, CNOT1, NDRG3, TSHZ2, RAP1B, BAGE4, BAGE5, BAGE2, BAGE3, PTPRO, ABCA1, APBA2,
MMP19, YWHAZ, PIK3R3, APBB2, HEXIM1, PANK1, SOX5, CNBP, UBXN1, ABLIM2, CELSR1, SLC16A6, KIRREL2, MNMIP1, SAMD12, AQP1, ODF2L, TBL1XR1, RNFT2, ZFYVE26, PPIP5K1, DIP2B, ACOT7, DCX, RIMS1,
SIDT2, CCDC92, HTRA1, SGTB, TIMP2, KIAA0408, DIRAS2, NFAT5, TCF19, UBE2H, TMEM106B, TNS4, ZKSCAN1, OSR1, TRIM9, SPHK2, KLHL31, TBL1X, STK24, CERS5, CD2BP2, GNAZ, CYTH3, SUV39H2, TSPAN3,
TBX6, UACA, KCTD13, TFRC, FOXP2, YIPF6, ARFIP2, CCDC71L, FOXN3, TSC22D3, BCL9L, KLF12, PLEKHM3, LRATD1, XYLT1, FBXW7, ABCF2, CAMK2N2, BACH1, IGF1, SIPA1L3, SOX4, C2orf69, DPYSL3, GGCX,
SIN3A, CBFA2T2, RICTOR, KRAS, SLC12A6, MMP24, MAP4K4, MAP2K7, DDX3X, MARCHF9, SP4, TMOD1, NR3C1, PEX26, GLIPR2, CPLX2, CREB1, KDM5A, ATXN3, PTGFRN, AKAP5, ST8SIA3, WASF2, ZC3H12B, KIAA1549L,
MMP16, SLC25A35, TP53INP1, RAB11FIP5, SLC31A1, FOXP4, CPEB2, ANKRD52, NDST1, HAP1, PPARGC1B, SLC39A9, KLF13, TMEM127, SHISA6, KPNA6, TTPAL, GRIK3
